Organism: Homo sapiens
Source: GenCC gene-disease validity submissions

Genes (1):
- SAMD9 (sterile alpha motif domain containing 9): limited (autosomal dominant, Ambry Genetics); limited (unknown, Labcorp Genetics (formerly Invitae)) PMID:28487541 PMID:34621053; strong (autosomal dominant, PanelApp Australia) PMID:16960814 PMID:18094730

Disease: monosomy 7 myelodysplasia and leukemia syndrome 2
Identifier: MONDO:0030801
